Relations of Homo sapiens SNORD8 in curated interaction databases, through Pathway Commons

SNORD8 interacts with SIRT7 (BioGRID) [PMID 26867678].